DNA ligase activity
Drosophila melanogaster, Gene Ontology annotations

Catalysis of the formation of a phosphodiester bond between the 3'-hydroxyl group at the end of one DNA chain and the 5'-phosphate group at the end of another. This reaction requires an energy source such as ATP or NAD+.

Identifier: GO:0003909
Parent terms: is a ligase activity, forming phosphoric ester bonds; is a catalytic activity, acting on DNA
Child terms with annotated genes: DNA ligase (ATP) activity (3)
Aspect: molecular function
Evidence codes: IEA electronic annotation

Genes annotated directly (2):
- DNAlig1 (DNA ligase 1): enables, IEA
- DNAlig3 (DNA ligase 3): enables, IEA

Further genes annotated to more specific terms (1):
DNAlig4
